Phenotype: increased circulating chloride level
Species: Mus musculus
Database: Mouse Genome Informatics, Mammalian Phenotype annotations of single-gene genotypes
Description: elevated chloride concentration in the blood
Identifier: MP:0003019
Synonyms: hyperchloraemia; hyperchloremia
Parent terms: is a abnormal circulating chloride level

Genes whose perturbation gives this phenotype (95):
- Atp6v0a4 (ATPase, H+ transporting, lysosomal V0 subunit A4): Atp6v0a4<tm1.1Fekf>/Atp6v0a4<tm1.1Fekf> PMID:22872862
- Zfp536 (zinc finger protein 536): Zfp536<tm1.1(KOMP)Wtsi>/Zfp536<+>
- Cbx6 (chromobox 6): Cbx6<tm1a(EUCOMM)Wtsi>/Cbx6<tm1a(EUCOMM)Wtsi>
- Tppp (tubulin polymerization promoting protein): Tppp<tm1.1(KOMP)Vlcg>/Tppp<tm1.1(KOMP)Vlcg>
- Gena383: Gena383/Gena383<+> PMID:12420138
- Wwox (WW domain-containing oxidoreductase): Wwox<tm1.1Mald>/Wwox<tm1.1Mald> PMID:19936220
- Dbn1 (drebrin 1): Dbn1<tm1b(KOMP)Wtsi>/Dbn1<+>; Dbn1<tm1a(KOMP)Wtsi>/Dbn1<tm1a(KOMP)Wtsi>
- Kifbp (kinesin family binding protein): Kifbp<tm1a(KOMP)Wtsi>/Kifbp<+>
- Kif1b (kinesin family member 1B): Kif1b<tm1b(KOMP)Wtsi>/Kif1b<+>
- Nfat5 (nuclear factor of activated T cells 5): Nfat5<tm1b(KOMP)Wtsi>/Nfat5<+>
- Chtf18 (CTF18, chromosome transmission fidelity factor 18): Chtf18<tm1b(KOMP)Wtsi>/Chtf18<+>
- Gimap6 (GTPase, IMAP family member 6): Gimap6<tm1a(KOMP)Wtsi>/Gimap6<tm1a(KOMP)Wtsi>
- Rbmx (RNA binding motif protein, X chromosome): Rbmx<tm2b(KOMP)Wtsi>/Y
- Rnf7 (ring finger protein 7): Rnf7<tm1a(EUCOMM)Wtsi>/Rnf7<+>
- Mybpc3 (myosin binding protein C, cardiac): Mybpc3<tm1a(EUCOMM)Hmgu>/Mybpc3<tm1a(EUCOMM)Hmgu>
- Brms1 (breast cancer metastasis-suppressor 1): Brms1<tm1.1(KOMP)Vlcg>/Brms1<+>
- Cldn34b2 (claudin 34B2): Cldn34b2<tm1a(KOMP)Wtsi>/Cldn34b2<tm1a(KOMP)Wtsi>
- Fbxw18 (F-box and WD-40 domain protein 18): Fbxw18<em1(IMPC)Ccpcz>/Fbxw18<+>
- Clcnka (chloride channel, voltage-sensitive Ka): Clcnka<tm1b(EUCOMM)Hmgu>/Clcnka<tm1b(EUCOMM)Hmgu>
- Nes (nestin): Nes<tm1b(KOMP)Wtsi>/Nes<tm1b(KOMP)Wtsi>
- Slco1b2 (solute carrier organic anion transporter family, member 1b2): Slco1b2<tm1Cdk>/Slco1b2<tm1Cdk> PMID:18296417
- Dcx (doublecortin): Dcx<tm1a(EUCOMM)Wtsi>/Y
- Atrip (ATR interacting protein): Atrip<tm1b(KOMP)Wtsi>/Atrip<+>
- Izumo1r (IZUMO1 receptor, JUNO): Izumo1r<tm2a(KOMP)Wtsi>/Izumo1r<tm2a(KOMP)Wtsi>
- Cacna1i (calcium channel, voltage-dependent, alpha 1I subunit): Cacna1i<tm1b(KOMP)Wtsi>/Cacna1i<tm1b(KOMP)Wtsi>
- Carf (calcium response factor): Carf<tm1.1(KOMP)Vlcg>/Carf<tm1.1(KOMP)Vlcg>
- Rrp8 (ribosomal RNA processing 8): Rrp8<tm1.1(KOMP)Vlcg>/Rrp8<+>
- Herc1 (HECT and RLD domain containing E3 ubiquitin protein ligase family member 1): Herc1<em3(IMPC)Wtsi>/Herc1<em3(IMPC)Wtsi>
- Aff3 (AF4/FMR2 family, member 3): Aff3<tm1a(EUCOMM)Wtsi>/Aff3<tm1a(EUCOMM)Wtsi>
- Slc29a3 (solute carrier family 29 (nucleoside transporters), member 3): Slc29a3<em1(IMPC)Wtsi>/Slc29a3<em1(IMPC)Wtsi>
- Alk (anaplastic lymphoma kinase): Alk<tm2.1Ics>/Alk<+> PMID:24811761
- Zbtb4 (zinc finger and BTB domain containing 4): Zbtb4<tm1.1(KOMP)Vlcg>/Zbtb4<tm1.1(KOMP)Vlcg>
- Tmem218 (transmembrane protein 218): Tmem218<Gt(OST40451)Lex>/Tmem218<Gt(OST40451)Lex> PMID:25161209
- Tenm4 (teneurin transmembrane protein 4): Tenm4<em1(IMPC)Tcp>/Tenm4<em1(IMPC)Tcp>
- Dnajc14 (DnaJ heat shock protein family (Hsp40) member C14): Dnajc14<tm1.1(KOMP)Vlcg>/Dnajc14<tm1.1(KOMP)Vlcg>
- Scnn1b (sodium channel, nonvoltage-gated 1 beta): Scnn1b<tm1Wsh>/Scnn1b<tm1Wsh> PMID:9990092
- Cdca5 (cell division cycle associated 5): Cdca5<tm1.1(KOMP)Vlcg>/Cdca5<+>
- Cdca8 (cell division cycle associated 8): Cdca8<tm1a(KOMP)Wtsi>/Cdca8<+>
- Traf2 (TNF receptor-associated factor 2): Traf2<tm1a(EUCOMM)Wtsi>/Traf2<+>
- Gys2 (glycogen synthase 2): Gys2<tm1a(KOMP)Wtsi>/Gys2<tm1a(KOMP)Wtsi>
- C1qa (complement component 1, q subcomponent, alpha polypeptide): C1qa<tm1b(EUCOMM)Wtsi>/C1qa<tm1b(EUCOMM)Wtsi>
- Fbxl3 (F-box and leucine-rich repeat protein 3): Fbxl3<em1(IMPC)Ccpcz>/Fbxl3<em1(IMPC)Ccpcz>
- Myo7b (myosin VIIB): Myo7b<tm1b(EUCOMM)Hmgu>/Myo7b<tm1b(EUCOMM)Hmgu>
- Klhl3 (kelch-like 3): Klhl3<tm2.1Esoh>/Klhl3<tm2.1Esoh> PMID:28052936; Klhl3<tm1.1Slin>/Klhl3<+> PMID:30148674; Klhl3<tm1.1Slin>/Klhl3<tm1.1Slin> PMID:30148674
- Knop1 (lysine rich nucleolar protein 1): Knop1<tm1b(EUCOMM)Wtsi>/Knop1<tm1b(EUCOMM)Wtsi>
- Gar1 (GAR1 ribonucleoprotein): Gar1<tm1a(EUCOMM)Wtsi>/Gar1<+>
- Ift20 (intraflagellar transport 20): Ift20<tm1a(EUCOMM)Wtsi>/Ift20<+>
- Gad2 (glutamic acid decarboxylase 2): Gad2<tm1b(EUCOMM)Wtsi>/Gad2<tm1b(EUCOMM)Wtsi>
- Adgrb1 (adhesion G protein-coupled receptor B1): Adgrb1<tm2a(EUCOMM)Wtsi>/Adgrb1<tm2a(EUCOMM)Wtsi>
- Slc5a2 (solute carrier family 5 (sodium/glucose cotransporter), member 2): Slc5a2<tm1Lex>/Slc5a2<tm1Lex> PMID:23149623
- Htr7 (5-hydroxytryptamine (serotonin) receptor 7): Htr7<tm1b(KOMP)Wtsi>/Htr7<tm1b(KOMP)Wtsi>
- Slc4a1 (solute carrier family 4 (anion exchanger), member 1): Slc4a1<tm1Llp>/Slc4a1<tm1Llp> PMID:17409310
- Ptpn20 (protein tyrosine phosphatase, non-receptor type 20): Ptpn20<tm1b(KOMP)Wtsi>/Ptpn20<tm1b(KOMP)Wtsi>
- Sesn3 (sestrin 3): Sesn3<tm1a(EUCOMM)Wtsi>/Sesn3<tm1a(EUCOMM)Wtsi>
- Cul3 (cullin 3): Cul3<tm1.1Arte>/Cul3<+> PMID:26286618; Cul3<tm1Suc>/Cul3<+> PMID:26490675
- Eif4g1 (eukaryotic translation initiation factor 4, gamma 1): Eif4g1<em1(IMPC)Hmgu>/Eif4g1<+>
- Zfp341 (zinc finger protein 341): Zfp341<tm1a(KOMP)Wtsi>/Zfp341<tm1a(KOMP)Wtsi>
- Camsap3 (calmodulin regulated spectrin-associated protein family, member 3): Camsap3<tm1a(EUCOMM)Wtsi>/Camsap3<tm1a(EUCOMM)Wtsi>
- Ing4 (inhibitor of growth family, member 4): Ing4<em1(IMPC)Tcp>/Ing4<em1(IMPC)Tcp>
- Kcne1 (potassium voltage-gated channel, Isk-related subfamily, member 1): Kcne1<tm1Sfh>/Kcne1<tm1Sfh> PMID:11438691
- Mdk (midkine): Mdk<tm1.1(KOMP)Mbp>/Mdk<+>
- Ppie (peptidylprolyl isomerase E (cyclophilin E)): Ppie<em1(IMPC)Tcp>/Ppie<+>
- Mcrs1 (microspherule protein 1): Mcrs1<tm1.1(KOMP)Vlcg>/Mcrs1<+>
- Ascc2 (activating signal cointegrator 1 complex subunit 2): Ascc2<tm1b(EUCOMM)Wtsi>/Ascc2<+>
- Tmprss15 (transmembrane protease, serine 15): Tmprss15<tm1a(KOMP)Wtsi>/Tmprss15<tm1a(KOMP)Wtsi>
- Ermp1 (endoplasmic reticulum metallopeptidase 1): Ermp1<tm1.1(KOMP)Vlcg>/Ermp1<tm1.1(KOMP)Vlcg>
- Usp20 (ubiquitin specific peptidase 20): Usp20<tm1a(EUCOMM)Hmgu>/Usp20<tm1a(EUCOMM)Hmgu>
- Cnbp (cellular nucleic acid binding protein): Cnbp<tm1b(KOMP)Wtsi>/Cnbp<+>
- Cldn17 (claudin 17): Cldn17<em#Prso>/Cldn17<em#Prso> PMID:35681477
- Clvs1 (clavesin 1): Clvs1<tm1.1(KOMP)Vlcg>/Clvs1<tm1.1(KOMP)Vlcg>
- Spmap2l (sperm microtubule associated protein 2 like): Spmap2l<tm1b(KOMP)Wtsi>/Spmap2l<tm1b(KOMP)Wtsi>
- Acat2 (acetyl-Coenzyme A acetyltransferase 2): Acat2<tm1b(KOMP)Wtsi>/Acat2<+>
- Dach1 (dachshund family transcription factor 1): Dach1<tm1b(KOMP)Wtsi>/Dach1<+>
- Plppr5 (phospholipid phosphatase related 5): Plppr5<em1(IMPC)Ccpcz>/Plppr5<em1(IMPC)Ccpcz>
- Myl12b (myosin, light chain 12B, regulatory): Myl12b<tm1a(EUCOMM)Wtsi>/Myl12b<tm1a(EUCOMM)Wtsi>
- Ajap1 (adherens junction associated protein 1): Ajap1<tm1b(EUCOMM)Hmgu>/Ajap1<tm1b(EUCOMM)Hmgu>
- Macir (macrophage immunometabolism regulator): Macir<tm1.1(KOMP)Vlcg>/Macir<+>
- Wnk4 (WNK lysine deficient protein kinase 4): Wnk4<em1Cjc>/Wnk4<em1Cjc> PMID:30765526
- Clk1 (CDC-like kinase 1): Clk1<tm1a(EUCOMM)Wtsi>/Clk1<tm1a(EUCOMM)Wtsi>
- Prss35 (serine protease 35): Prss35<em1(IMPC)Ccpcz>/Prss35<em1(IMPC)Ccpcz>
- Bhlhe40 (basic helix-loop-helix family, member e40): Bhlhe40<tm1b(KOMP)Wtsi>/Bhlhe40<tm1b(KOMP)Wtsi>
- Ush1c (USH1 protein network component harmonin): Ush1c<tm1a(KOMP)Wtsi>/Ush1c<tm1a(KOMP)Wtsi>
- Avpr2 (arginine vasopressin receptor 2): Avpr2<tm1Jwe>/Y PMID:11104789
- Cdh23 (cadherin related 23 (otocadherin)): Cdh23<tm2b(EUCOMM)Wtsi>/Cdh23<tm2b(EUCOMM)Wtsi>
- Mc2r (melanocortin 2 receptor): Mc2r<tm1Dchi>/Mc2r<tm1Dchi> PMID:17989225
- Srp9 (signal recognition particle 9): Srp9<tm1.1(KOMP)Vlcg>/Srp9<+>
- Cisd1 (CDGSH iron sulfur domain 1): Cisd1<em1(IMPC)Hmgu>/Cisd1<em1(IMPC)Hmgu>
- Entpd1 (ectonucleoside triphosphate diphosphohydrolase 1): Entpd1<tm1b(EUCOMM)Wtsi>/Entpd1<+>
- Slc12a1 (solute carrier family 12, member 1): Slc12a1<tm1Tkh>/Slc12a1<tm1Tkh> PMID:10779555
- Aqp6 (aquaporin 6): Aqp6<tm1b(EUCOMM)Hmgu>/Aqp6<tm1b(EUCOMM)Hmgu>
- Ehd1 (EH-domain containing 1): Ehd1<tm1a(EUCOMM)Wtsi>/Ehd1<+>
- Ghr (growth hormone receptor): Ghr<tm1Jjk>/Ghr<tm1Jjk> PMID:15138153
- Mtif3 (mitochondrial translational initiation factor 3): Mtif3<tm1b(EUCOMM)Wtsi>/Mtif3<+>
- Tmem237 (transmembrane protein 237): Tmem237<tm1b(EUCOMM)Hmgu>/Tmem237<+>
- Elmod1 (ELMO/CED-12 domain containing 1): Elmod1<tm1a(EUCOMM)Hmgu>/Elmod1<tm1a(EUCOMM)Hmgu>
